# Abnormal amplitude of light-adapted single flash electroretinogram

Organism: Homo sapiens
Source: Human Phenotype Ontology gene annotations

Genes with this phenotype in their diseases (1):
- ABCA4 (ATP binding cassette subfamily A member 4): severe early-childhood-onset retinal dystrophy (OMIM:248200, 42/162)

Identifier: HP:0030481
Parent terms: is a Abnormal light-adapted single flash electroretinogram
